# GOMF_PHOSPHATIDYLINOSITOL_BISPHOSPHATE_BINDING

Organism: Mus musculus
Source: MSigDB 2026.2.Mm, GO molecular function

phosphatidylinositol bisphosphate binding

Members (137):
- Acap2 (ArfGAP with coiled-coil, ankyrin repeat and PH domains 2)
- Actn2 (actinin alpha 2)
- Adap1 (ArfGAP with dual PH domains 1)
- Adap2 (ArfGAP with dual PH domains 2)
- Akt1 (Akt serine/threonine kinase 1)
- Alox15 (arachidonate 15-lipoxygenase)
- Amer1 (APC membrane recruitment 1)
- Amer2 (APC membrane recruitment 2)
- Anxa2 (annexin A2)
- Anxa8 (annexin A8)
- Apba1 (amyloid beta precursor protein binding family A member 1)
- Arap3 (ArfGAP with RhoGAP domain, ankyrin repeat and PH domain 3)
- Asap1 (ArfGAP with SH3 domain, ankyrin repeat and PH domain1)
- Atp13a2 (ATPase type 13A2)
- Avil (advillin)
- Cadps (Ca2+-dependent secretion activator)
- Capg (capping actin protein, gelsolin like)
- Cfl1 (cofilin 1, non-muscle)
- Cgas (cyclic GMP-AMP synthase)
- Chmp3 (charged multivesicular body protein 3)
- Clvs1 (clavesin 1)
- Clvs2 (clavesin 2)
- Commd1 (COMM domain containing 1)
- Dab2 (disabled 2, mitogen-responsive phosphoprotein)
- Dapp1 (dual adaptor for phosphotyrosine and 3-phosphoinositides 1)
- Defb3 (defensin beta 3)
- Defb4 (defensin beta 4)
- Defb5 (defensin beta 5)
- Defb6 (defensin beta 6)
- Defb7 (defensin beta 7)
- Defb8 (defensin beta 8)
- Dnm1 (dynamin 1)
- Dnm2 (dynamin 2)
- Exoc1 (exocyst complex component 1)
- Exoc7 (exocyst complex component 7)
- Fcho2 (FCH domain only 2)
- Fchsd1 (FCH and double SH3 domains 1)
- Fchsd2 (FCH and double SH3 domains 2)
- Flii (flightless I actin binding protein)
- Frmpd4 (FERM and PDZ domain containing 4)
- Fzd7 (frizzled class receptor 7)
- Gab2 (growth factor receptor bound protein 2-associated protein 2)
- Gbf1 (golgi-specific brefeldin A-resistance factor 1)
- Gramd2a (GRAM domain containing 2A)
- Gsdma (gasdermin A)
- Gsdma2 (gasdermin A2)
- Gsdma3 (gasdermin A3)
- Gsdmc (gasdermin C)
- Gsdmc2 (gasdermin C2)
- Gsdmc3 (gasdermin C3)
- Gsdmc4 (gasdermin C4)
- Gsdmd (gasdermin D)
- Gsdme (gasdermin E)
- Gsn (gelsolin)
- Hcn1 (hyperpolarization activated cyclic nucleotide gated potassium channel 1)
- Hip1 (huntingtin interacting protein 1)
- Hip1r (huntingtin interacting protein 1 related)
- Irgm1 (immunity-related GTPase family M member 1)
- Jph2 (junctophilin 2)
- Kcnh1 (potassium voltage-gated channel, subfamily H (eag-related), member 1)
- Kcnj1 (potassium inwardly-rectifying channel, subfamily J, member 1)
- Kcnj2 (potassium inwardly-rectifying channel, subfamily J, member 2)
- Kcnj3 (potassium inwardly-rectifying channel, subfamily J, member 3)
- Kcnq1 (potassium voltage-gated channel, subfamily Q, member 1)
- Kif16b (kinesin family member 16B)
- Krit1 (KRIT1, ankyrin repeat containing)
- Laptm4b (lysosomal-associated protein transmembrane 4B)
- Ldlrap1 (low density lipoprotein receptor adaptor protein 1)
- Mapkap1 (mitogen-activated protein kinase associated protein 1)
- Mark1 (MAP/microtubule affinity regulating kinase 1)
- Mtss2 (MTSS I-BAR domain containing 2)
- Myo1b (myosin IB)
- Myo1g (myosin IG)
- Ncf1 (neutrophil cytosolic factor 1)
- Obscn (obscurin, cytoskeletal calmodulin and titin-interacting RhoGEF)
- Osbpl2 (oxysterol binding protein-like 2)
- Pard3 (par-3 family cell polarity regulator)
- Pfn1 (profilin 1)
- Pfn2 (profilin 2)
- Phlda3 (pleckstrin homology like domain, family A, member 3)
- Picalm (phosphatidylinositol binding clathrin assembly protein)
- Pikfyve (phosphoinositide kinase, FYVE type zinc finger containing)
- Pirt (phosphoinositide-interacting regulator of transient receptor potential channels)
- Pla2g4e (phospholipase A2, group IVE)
- Plcb1 (phospholipase C, beta 1)
- Plcd1 (phospholipase C, delta 1)
- Plcz1 (phospholipase C, zeta 1)
- Plek (pleckstrin)
- Plek2 (pleckstrin 2)
- Plekha1 (pleckstrin homology domain containing A1)
- Plekha2 (pleckstrin homology domain containing A2)
- Plekha4 (pleckstrin homology domain containing A4)
- Plekha5 (pleckstrin homology domain containing A5)
- Rab35 (RAB35, member RAS oncogene family)
- Rag2 (recombination activating gene 2)
- Rlbp1 (retinaldehyde binding protein 1)
- Rph3a (rabphilin 3A)
- Rs1 (retinoschisis (X-linked, juvenile) 1 (human))
- Scin (scinderin)
- Sdcbp (syndecan binding protein)
- Sdcbp2 (syndecan binding protein (syntenin) 2)
- Sestd1 (SEC14 and spectrin domains 1)
- Sh3pxd2a (SH3 and PX domains 2A)
- Sh3pxd2b (SH3 and PX domains 2B)
- Snap91 (synaptosomal-associated protein 91)
- Snx14 (sorting nexin 14)
- Snx18 (sorting nexin 18)
- Snx20 (sorting nexin 20)
- Snx21 (sorting nexin family member 21)
- Snx3 (sorting nexin 3)
- Snx5 (sorting nexin 5)
- Sting1 (stimulator of interferon response cGAMP interactor 1)
- Svil (supervillin)
- Syt1 (synaptotagmin I)
- Syt10 (synaptotagmin X)
- Syt3 (synaptotagmin III)
- Syt5 (synaptotagmin V)
- Syt7 (synaptotagmin VII)
- Syt9 (synaptotagmin IX)
- Sytl2 (synaptotagmin-like 2)
- Tirap (toll-interleukin 1 receptor (TIR) domain-containing adaptor protein)
- Tpcn1 (two pore channel 1)
- Tpcn2 (two pore segment channel 2)
- Trpm3 (transient receptor potential cation channel, subfamily M, member 3)
- Ttpa (tocopherol (alpha) transfer protein)
- Ttpal (tocopherol (alpha) transfer protein-like)
- Tulp1 (TUB like protein 1)
- Twf1 (twinfilin actin binding protein 1)
- Twf2 (twinfilin actin binding protein 2)
- Vil1 (villin 1)
- Vill (villin-like)
- Washc2 (WASH complex subunit 2)
- Wdr45 (WD repeat domain 45)
- Wdr45b (WD repeat domain 45B)
- Wipi1 (WD repeat domain, phosphoinositide interacting 1)
- Wipi2 (WD repeat domain, phosphoinositide interacting 2)
- Zfyve1 (zinc finger, FYVE domain containing 1)

Exact source: GO:1902936
